Structure: ABaraapaaa
Species: Caenorhabditis elegans
Database: WormBase anatomy annotations
Description: embryonic cell
Identifier: WBbt:0006445
Parent terms: is a embryonic cell

Genes expressed here (3):
- egl-18 (Putative transcription factor egl-18): WBPaper00004833
- elt-6 (Transcription factor elt-6): WBPaper00040986; WBPaper00004833
- hcp-3 (Histone H3-like centromeric protein hcp-3): uncertain, WBPaper00005281

Genes expressed here: WBPaper00040986 (15):
R144.3, ceh-41, dhhc-10, eef-1A.1, sup-37, eor-1, rad-54.L2, pha-4, saeg-2, lin-26, nhr-49, myrf-2, ceh-16, cdc-5L, ceh-21
